microRNA set: GO0043209 myelin sheath
Species: Homo sapiens
Database: miEAA, miRWalk GO mature

microRNAs (59):
- hsa-miR-215-5p
- hsa-miR-29a-3p
- hsa-miR-17-5p
- hsa-miR-103a-3p
- hsa-miR-181c-5p
- hsa-miR-181b-5p
- hsa-miR-375-3p
- hsa-let-7a-5p
- hsa-miR-24-2-5p
- hsa-miR-449a
- hsa-miR-182-5p
- hsa-miR-630
- hsa-miR-16-5p
- hsa-miR-200c-3p
- hsa-miR-10a-5p
- hsa-miR-148a-3p
- hsa-miR-153-3p
- hsa-miR-101-3p
- hsa-miR-181a-5p
- hsa-miR-136-5p
- hsa-miR-34b-5p
- hsa-miR-1226-3p
- hsa-miR-7-5p
- hsa-miR-451a
- hsa-miR-33a-5p
- hsa-miR-15a-5p
- hsa-miR-132-3p
- hsa-miR-23b-3p
- hsa-miR-20a-5p
- hsa-miR-877-3p
- hsa-miR-30c-5p
- hsa-miR-125b-5p
- hsa-miR-92a-3p
- hsa-miR-346
- hsa-miR-15b-5p
- hsa-miR-34b-3p
- hsa-miR-365a-3p
- hsa-miR-34a-5p
- hsa-miR-96-5p
- hsa-miR-196b-5p
- hsa-miR-26b-5p
- hsa-miR-21-5p
- hsa-miR-145-5p
- hsa-miR-29b-3p
- hsa-miR-183-5p
- hsa-miR-124-3p
- hsa-miR-34c-5p
- hsa-miR-192-5p
- hsa-miR-181d-5p
- hsa-miR-296-5p
- hsa-miR-29c-3p
- hsa-miR-1-3p
- hsa-miR-429
- hsa-miR-204-5p
- hsa-miR-143-3p
- hsa-miR-200b-3p
- hsa-miR-320a-3p
- hsa-miR-148b-3p
- hsa-miR-195-5p
